Structure: limb nerve
Species: Mus musculus
Database: Alliance of Genome Resources curated wild-type expression
Identifier: EMAPA:37291
Parent terms: is a nerve; part of limb
Child terms with annotated genes: forelimb nerve (7); hindlimb nerve (6)
Aspect: anatomical structure

Genes expressed here (4):
- Nefm (neurofilament, medium polypeptide): (TS19, immunohistochemistry) PMID:33347679
- Sost (sclerostin): (TS21, knock-in reporter) PMID:23994639
- Sostdc1 (sclerostin domain containing 1): (TS27, knock-in reporter) PMID:23994639
- Tubb3 (tubulin, beta 3 class III): (TS19, immunohistochemistry) PMID:25652402

Further genes annotated to more specific terms (9):
- Stx1b (syntaxin 1B)
- Stx1a (syntaxin 1A (brain))
- Nefl (neurofilament, light polypeptide)
- Cdh6 (cadherin 6)
- Nes (nestin)
- Epha4 (Eph receptor A4)
- Tuba4a (tubulin, alpha 4A)
- Ephb2 (Eph receptor B2)
- Nefh (neurofilament, heavy polypeptide)
